PMC3075605__F2
Homo sapiens, Harmonizome dataset PFOCR Pathway Figure Associations 2024

NFKB signaling pathways downstream of TNFR1, TLR4 and TCR/CD28 (Pathway Figure Optical Character Recognition, )

Study: PMC3075605
Link: https://pfocr.wikipathways.org/figures/PMC3075605__F2.html
Set type: pathway
Association: protein-pathway associations extracted from figures in published literature
Measurement: association by literature curation

Genes (17):
BCL10 CD28 CYLD IRAK1 IRAK4 LCK MALT1 MYD88 PDK1 TAB1 TAB2 TAB3 TLR4 TRADD TRAF2 TRAF6 USP21
